# Long non-coding RNAs with non-systematic symbols

Organism: Homo sapiens
Source: HGNC gene groups

Members (529):
AATBC, ADIPINT, AIRN, AMANZI, APPAT, APRG1, APTR, ARIH2OS, ARLNC1, ARNILA, ASMER1, ASMER2, ASTILCS, ATP11AUN, ATXN8OS, BALR6, BANCR, BCAR4, BCYRN1, BETALINC1, BGLT3, BISPR, BLACE, BMNCR, BNAT1,
BPESC1, CACSTL1, CAHM, CARINH, CARMAL, CARMN, CASC11, CASC15, CASC16, CASC17, CASC18, CASC19, CASC2, CASC20, CASC21, CASC22, CASC23, CASC6, CASC8, CASC9, CATED, CBSLR, CCAT1, CCAT2, CCDC140,
CCDC26, CCDST, CCEPR, CCR5AS, CDRT3, CDRT7, CDRT8, CECR3, CECR7, CECR9, CEDORA, CERNA1, CERNA2, CERNA3, CEROX1, CHAER1, CHASERR, CHILL1, CHROMR, CISTR, CLLU1, CLMAT3, COLCA1, COMETT, COPDA1,
COPG2IT1, COSMOC, CPMER, CRMA, CRNDE, CT62, CT66, CT69, CT70, CT75, CYKILR, CYTOR, DACOR1, DAGARR, DALIR, DANCR, DANT1, DANT2, DBET, DDX3ILA1, DELEC1, DGCR11, DGCR5, DINOL, DIO3OS,
DIRC1, DIRC3, DISC1FP1, DISC2, DLEU1, DLEU2, DLEU2L, DNM3OS, DRAIC, DSCAS, DSCR10, DSCR4, DSCR8, DSCR9, DUBR, EGILA, EGOT, ELDR, EMICERI, EMSLR, EMX2OS, ENEMAL, EPCART, EPIC1, EPIST,
ERICD, ERLNC1, ESRG, EUDAL, EWSAT1, FALEC, FENDRR, FERRISR, FILNC1, FIRRE, FLICR, FOXCUT, FPASL, FRGCA, FTX, GACAT1, GACAT2, GACAT3, GAPLINC, GAS1RR, GAS5, GASAL1, GAU1, GCASPC, GCAWKR,
GCSIR, GHET1, GHRLOS, GIHCG, GIRGL, GLIDR, GLTC1, GPRACR, GRASLND, GSCAR, GSEC, GTSCR1, H19, HAFML, HAGLR, HAGLROS, HAR1A, HAR1B, HCCAT5, HCG11, HCG14, HCG15, HCG18, HCG20, HCG21,
HCG22, HCG23, HCG24, HCG25, HCG26, HCG27, HCG4, HCG4B, HCG9, HCP5, HCP5B, HEIH, HELLPAR, HEPFAL, HISLA, HLMR1, HOTAIR, HOTAIRM1, HOTTIP, HPYR1, HRDAL, HSALR1, HULC, HUPCOS, HYMAI,
IADEN, IATPR, INCR1, INE1, INE2, INKILN, IPAN, IRAIN, IUR1, JADRR, JPX, KAAG1, KCNQ1DN, KCNQ1OT1, KDNBY, KIAA0087, KILH, LALTOP, LARRPM, LASTR, LCAL1, LCDR, LCIIAR, LEISA1, LERFS,
LETR1, LIMASI, LINC-ADAIN, LINC-PINT, LINC-ROR, LINCADL, LINCMD1, LINP1, LIRIL2R, LITATS1, LIVAR, LMO7DN, LNC-LBCS, LNC-RHL1, LNC-WAL, LNCARGI, LNCAROD, LNCARSR, LNCATV, LNCBRM, LNCDAT, LNCEGFL7OS, LNCHR1, LNCMB1, LNCMB2,
LNCMB3, LNCNEF, LNCOB1, LNCOC1, LNCOG, LNCPNKY, LNCPOIR, LNCPRESS1, LNCPRESS2, LNCPTCTS, LNCR-SMAL, LNCRI, LNCRMP, LNCRNA-ATB, LNCRNA-IUR, LNCROPM, LNCSRLR, LNCTAM34A, LNCTSI, LNMICC, LNPPS, LNROP, LOH12CR2, LOHAN2, LOLI1,
LROMI1, LSINCT5, LUADT1, LUARIS, LUCAT1, LUNAR1, MACORIS, MAFTRR, MAHAC, MAILR, MALAT1, MALINC1, MALNC, MANCR, MDS2, MEG3, MEG9, MESTIT1, MHENCR, MHRT, MIAT, MIATNB, MILIP, MIMT1, MINCR,
MITA1, MROCKI, MT-LIPCAR, MYCNUT, MYHAS, MYOPARR, MYOSLID, MYRACL, MYREM, NALT1, NAMA, NBAT1, NBR2, NCAL1, NCRUPAR, NEAT1, NHEG1, NHIP, NIHCOLE, NKILA, NORAD, NR4A1AS, NRAD1, NRAL, NRAV,
NRIR, NRON, NTRAS, NXTAR, OLMALINC, OVAAL, PACERR, PANCR, PANDAR, PANTR1, PARAIL, PARAL1, PART1, PARTICL, PAUPAR, PCA3, PCAT1, PCAT14, PCAT18, PCAT19, PCAT2, PCAT29, PCAT4, PCAT5, PCAT6,
PCAT7, PCGEM1, PCHILR, PCOTH, PCSEAT, PDGFDDN, PEARL1, PEG13, PELATON, PICART1, PICSAR, PINCR, PIRAT1, PISRT1, PKMYT1AR, PLAC4, PLCL2UT, PLUT, PMAR72, PNCRNA-D, PRADX, PRAL, PRANCR, PRECSIT, PRINS,
PRNCR1, PRNT, PRORY, PRR34, PSLNR, PSORS1C3, PTCSC1, PTCSC2, PTCSC3, PURPL, PVT1, PWAR1, PWAR4, PWAR5, PWAR6, PWARSN, PWRN1, PWRN2, PWRN3, PWRN4, QKILA, RBAKDN, RBFADN, RCAN3AS, RDUR,
RENO1, RFPL1S, RFPL3S, RMEL3, RMST, RN7SK, RN7SL1, RN7SL2, RN7SL3, ROCR, SALRNA1, SALRNA2, SALRNA3, SAMMSON, SCAANT1, SCAT1, SCAT2, SCAT8, SCDAL, SCHLAP1, SCIRT, SCREEM1, SENCR, SFSPAT, SFTA1P,
SILC1, SIMALR, SIRLNT, SLEAR, SMANTIS, SMASR, SMCR2, SMCR5, SMILR, SOCAR, SPATA41, SPATA42, SPATA8, ST20, SUNO1, SWINGN, SYNAGE, TALAM1, TANAR, TARID, TBILA, TCL6, TDRG1, TERC, TERLR1,
TESHL, TEX41, TGILR, TH2LCRR, THORLNC, THRIL, TIALD, TILAM, TILRLS, TLX1NB, TMEM105, TMZR1, TNRC17, TODL, TP53COR1, TP53TG1, TRCR1, TRERNA1, TRIB1AL, TRIDDENT, TRINGS, TSIX, TSNAX-DT, TTTY1, TTTY10,
TTTY11, TTTY12, TTTY13, TTTY14, TTTY15, TTTY16, TTTY17A, TTTY17B, TTTY17C, TTTY18, TTTY19, TTTY1B, TTTY2, TTTY20, TTTY22, TTTY23, TTTY23B, TTTY2B, TTTY3, TTTY3B, TTTY4, TTTY4B, TTTY4C, TTTY5, TTTY6,
TTTY6B, TTTY7, TTTY7B, TTTY8, TTTY8B, TTTY9A, TTTY9B, TUSC7, TUSC8, TYMSOS, UCA1, UICLM, UMLILO, VESTAR, VHRT, VILMIR, WAKMAR1, WAKMAR2, WASIR1, WASIR2, WSPAR, XACT, XIST, YAM1, ZEBTR,
ZFAS1, ZNF24TR, ZNF473CR, ZNNT1

Identifier: HGNC group 1992
Parent terms: subgroup of Long non-coding RNAs
